# MP_ABSENT_TRABECULAE_CARNEAE

Organism: Mus musculus
Source: MSigDB 2026.2.Mm, Mammalian Phenotype Ontology

missing supporting bundles of muscular fibers lining the walls of the ventricles of the heart

Members (13):
- Ep300 (E1A binding protein p300)
- Erbb2 (erb-b2 receptor tyrosine kinase 2)
- Erbb4 (erb-b2 receptor tyrosine kinase 4)
- Gjc1 (gap junction protein, gamma 1)
- Hand2 (heart and neural crest derivatives expressed 2)
- Has2 (hyaluronan synthase 2)
- Htr2b (5-hydroxytryptamine (serotonin) receptor 2B)
- Nkx2-5 (NK2 homeobox 5)
- Nr2f2 (nuclear receptor subfamily 2, group F, member 2)
- Nrg1 (neuregulin 1)
- Por (cytochrome p450 oxidoreductase)
- Tek (TEK receptor tyrosine kinase)
- Xbp1 (X-box binding protein 1)

Exact source: MP:0000296
